# vulE

Organism: Pristionchus pacificus
Source: WormBase anatomy annotations

adult vulval toroid cell, E, formed by fusion of precursors of lineage names P6.paal, P6.paar, P6.pppl and P6.pppr.

Genes expressed here (1):
- Ppa-obi-1: WBPaper00045871

Identifier: WBbt:0006767
Parent terms: is a vulval cell; is a syncytium
